Set: synaptonemal complex assembly (GO:0007130)
Species: Caenorhabditis elegans
Database: WormEnrichr library GO Biological Process GeneRIF Predicted zscore
Set type: genes predicted for the term from their co-expression with genes already linked to it

Genes (200):
eco-1, F14H3.5, rpt-1, dgtr-1, hal-2, rpb-3, fsn-1, ari-1.4, mip-1, smc-6, skr-17, K12D12.5, Y18D10A.11, ent-5, ZK616.5, Y37E11AL.3, orc-1, T12G3.6, air-1, F41G3.6, set-24, F56C9.6, cdc-25.1, snpc-1.2, inx-14,
wee-1.3, madf-6, gyg-2, pph-4.2, rfc-3, C04B4.2, oops-1, act-2, F26A1.1, sun-1, bath-2, mex-6, zhp-4, C13G5.2, usip-1, scc-1, wdr-4, tdpt-1, W03C9.2, T13F2.6, nse-4, pdp-1, Y110A7A.15, mcm-10, C50B6.3,
D1007.8, gras-1, gldi-5, tbp-1, cyb-2.2, memi-2, Y43E12A.3, pid-3, W02D9.4, swah-1, Y57A10A.5, mut-7, bath-30, F48A11.4, F46B6.5, abi-1, R144.10, daf-18, C27D9.1, T05F1.2, hop-1, mex-5, T24D1.2, orc-4, ZC53.1,
egc-2, chk-1, rnp-8, ced-2, F55A11.4, rmh-1, Y54G2A.12, him-3, gei-14, hpo-40, asps-1, ima-2, pie-1, zim-3, T22D1.5, C17G10.1, nemp-1, hrpk-2, T12C9.7, exo-3, nse-1, C06A5.8, zif-1, cas-2, Y52E8A.2,
nefr-1, C16C8.16, smc-5, C16C8.12, har-2, ztf-8, psf-3, W05F2.6, glp-1, memi-3, D2030.8, syp-5, mre-11, htp-2, lotr-1, Y54G9A.5, hil-5, bath-15, gpd-1, cyb-2.1, Y14H12B.2, cep-1, rcor-1, pgl-2, hpr-17,
F59A3.12, zipt-7.1, exo-1, ran-1, pos-1, mina-1, hil-4, zwl-1, K09E3.7, ima-1, fem-2, dut-1, puf-6, wago-1, cey-3, deps-1, F52C6.2, B0261.7, such-1, mei-1, dvc-1, gln-6, tcab-1, W06B4.1, gtf-2H3,
rga-3, C30G12.6, atx-3, lin-54, K07A1.17, spn-4, tsp-12, dsb-2, F40F8.11, klc-1, T19H12.2, slfl-3, egg-3, Y50D4C.6, snpc-4, fbxa-206, inx-22, plk-1, cyk-7, R119.1, rpap-2, oma-2, samp-1, ztf-1, F52B5.2,
ulp-5, H31G24.3, meg-4, fem-3, trcs-1, memi-1, dscc-1, mip-2, rad-51, asfl-1, xnd-1, F07H5.10, F14D7.2, mbtr-1, F56F11.4, R02F2.4, nasp-2, gld-3, F35G12.5, cpb-3, C08F8.3, Y24F12A.1, ZK973.1, rad-54.L, H04D03.2
